microRNA set: positive regulation of flagellated sperm motility (GO:1902093)
Species: Mus musculus
Database: miEAA, GO Annotations indirect mature

microRNAs (24):
- mmu-miR-3062-5p
- mmu-miR-466n-5p
- mmu-miR-466p-5p
- mmu-miR-1187
- mmu-miR-466e-5p
- mmu-miR-466i-5p
- mmu-miR-466k
- mmu-miR-669m-5p
- mmu-miR-466q
- mmu-miR-466l-5p
- mmu-miR-17-5p
- mmu-miR-669f-3p
- mmu-miR-669m-3p
- mmu-miR-466a-3p
- mmu-miR-466d-5p
- mmu-miR-466d-3p
- mmu-miR-466e-3p
- mmu-miR-466j
- mmu-miR-297b-3p
- mmu-miR-466h-5p
- mmu-miR-466a-5p
- mmu-miR-466m-5p
- mmu-miR-467g
- mmu-miR-466n-3p
